CBI_300, allen brain
Homo sapiens, Human Reference Atlas ASCT+B tables

Located in: gray matter of hindbrain
Organ: allen brain
References: Siletti, Kimberly et al. 2022. "Transcriptomic diversity of cell types across the adult human brain." bioRxiv. https://doi.org/10.1101/2022.10.12.511898; https://doi.org/10.1101/2022.10.12.511898

Gene markers (2):
NDNF, SLC4A11
